glucan catabolic process
Homo sapiens, Harmonizome dataset GO Biological Process Annotations 2023

The chemical reactions and pathways resulting in the breakdown of glucans, polysaccharides consisting only of glucose residues. (Gene Ontology, GO_0009251)

Link: http://amigo.geneontology.org/amigo/term/GO_0009251
Set type: biological process
Association: gene-biological process associations from curated gene annotations
Measurement: association by literature curation

Genes (7):
AGL, GAA, MGAM, PYGB, PYGL, PYGM, STBD1
